Refsum disease
Danio rerio, Alliance of Genome Resources disease annotations

A lipid metabolic disorder that is characterized by a tetrad of clinical abnormalities: retinitis pigmentosa, peripheral neuropathy, cerebellar ataxia, and accumulation of an unusual branched-chain fatty acid, phytanic acid, in blood and tissues.

Identifier: DOID:10582
Synonyms: Adult Refsum Disease; Classic Refsum Disease; Hemeralopia Heredoataxia Polyneuritiformis; Hereditary Motor And Sensory Neuropathy Iv; Hereditary Motor and Sensory Neuropathy Type IV; Heredopathia Atactica Polyneuritiformis
Parent terms: is a motor peripheral neuropathy; is a lipid metabolism disorder; is a Metabolic Brain Diseases, Inborn; is a peroxisomal disease
Child terms with annotated genes: peroxisome biogenesis disorder 9B (1); Charcot-Marie-Tooth disease type 4D (2)
Evidence codes: IEA electronic annotation

Associated genes (1):
- phyh (phytanoyl-CoA 2-hydroxylase): implicated via orthology, IEA based on PHYH (Hsa), Phyh (Mmu)

Further genes annotated to more specific terms (3):
ndrg1a, ndrg1b, pex7
